Organism: Homo sapiens
Source: DSigDB
Evidence: ChEMBL activity

Targets (2):
- CYP1A2 (cytochrome P450 family 1 subfamily A member 2): AC50 5011.87 nM
- CYP2D6 (cytochrome P450 family 2 subfamily D member 6 (gene/pseudogene)): AC50 316.23 nM; Potency 316.2 nM

Compound: isoxsuprine
